Organism: Rattus norvegicus
Source: Gene Ontology annotations
Aspect: molecular function
Evidence codes: IEA electronic annotation; ISO sequence orthology; ISS sequence or structural similarity

Genes annotated directly (1):
- Fhit (fragile histidine triad diadenosine triphosphatase): enables, IEA; ISS; ISO

GO term: adenylylsulfate-ammonia adenylyltransferase activity
Catalysis of the reaction: 5'-adenylyl sulfate + NH4 = adenosine 5'-phosphoramidate + 2 H+ + sulfate.
Identifier: GO:0047352
Synonyms: adenylylsulphate-ammonia adenylyltransferase activity
Parent terms: is a adenylyltransferase activity
